DEFB132 (Homo sapiens): relations recorded in curated interaction databases

DEFB132 interacts with FNDC9 (IntAct/BioGRID) [PMID 32296183]; HDLBP (BioGRID) [PMID 36244648]; RAF1 (BioGRID) [PMID 36244648].